Organism: Drosophila melanogaster
Source: FlyEnrichr library GO Biological Process 2018
Set type: genes annotated to a Gene Ontology biological process

Genes (11):
- Cdk1 (Cyclin-dependent kinase 1)
- Cdk2 (Cyclin-dependent kinase 2)
- Cdk8 (Cyclin-dependent kinase 8)
- CycE (Cyclin E)
- E2f1 (E2F transcription factor 1)
- E2f2 (E2F transcription factor 2)
- PpV (Protein phosphatase V)
- Ras85D (Ras oncogene at 85D)
- Rca1 (Regulator of cyclin A1)
- Rheb (Ras homolog enriched in brain)
- wts (warts)

Gene set: cell cycle G1/S phase transition (GO:0044843)
